Organism: Homo sapiens
Source: Enrichr library ENCODE TF ChIP-seq 2015 (part 2 of 2)
Set type: target genes near binding peaks of a transcription factor in ChIP experiments
Resource: http://genome.ucsc.edu/ENCODE/downloads.html

Genes, continued:
ZSCAN22, SNAI1, SDHA, FASTKD4, PDLIM1, SLC35E4, ANXA2P2, SLC19A3, PUDP, LOC100506844, ZNF503-AS2, MCM2, CIRSR, ADRB2, PEX12, DIAPH1, PARP16, VAC14, MIR4734, COMT, PRR14, CFAP263, SBK1, NMRAL2P, RRM1,
MRPL22, RAC1, JMJD7-PLA2G4B, CSTPP1, NEDD1, SURF2, RSPRY1, MICAL2, UNC50, RIBC2, TATDN3, PLCL2, PPP1R42, SDC1, TSEN2, GEMIN7, CREBL2, KIF9, SOCS3, TM6SF2, EML1, LIPH, PRDM1, BEND6, LOC100616668,
ABCD1, SDC4, MSANTD3, STAT1, ABRAXAS2, SERINC1, SECISBP2, TMEM185A, CLNS1A, TMEM183A, GMDS, CCDC169, IQCB1, ATP6V1C1, DAPK2, PPP1R21, RPL19, VEGFB, MAMLD1, KMT5C, FPGT, LOC100287042, SERPINE1, SDSL, HMCES,
ANKRD6, ENTR1, FBXO42, FAM131A, ELOVL3, PRPF4, GCNT2, PABPC4, MEG3, HIGD1A, NBEA, WDR24, DCTN3, ZSWIM8, ZNF585B, DIAPH3, EIF4A1, GPATCH4, ILK, PNPLA6, HNRNPD, MARCHF2, HECA, TIMM17A, KAT6B,
SIAH2, ZNF256, PRDX4, SLC40A1, IARS1, ACAD11, LRIG2, SAMHD1, HDAC3, ZC3H7B, ZSWIM4, CDC73, CCNG1, ZDHHC3, C8orf44, FMNL2, VCF2, ATG12, TEX10, TNS4, SNX5, XPO5, PKD2L2, PRKAA2, LYAR,
MTMR12, MOCS2, SKP2, MED9, PARP3, CUL9, MRPL58, IGDCC4, PCYOX1L, RAB6A, TBC1D4, DELE1, NABP2, TMEM97, MIIP, COL4A1, CCDC80, CCDC160, SLC36A1, MID2, UBL5, POLR3F, TEFM, SNAPC1, ANKMY1,
HDAC1, PHF23, AREL1, DNAJC25-GNG10, VAX1, PRDM15, PLS1, PDS5A, MAPK11, TBC1D8B, NUP188, SHISA4, UBE2MP1, PIP5K1A, MIR4754, MEGF9, SNX18, ZDHHC7, GPC1, GLI4, KITLG, CCNB1, ACYP1, RAF1, C19orf33,
GSTK1, POLR1H, SUSD6, SMG7-AS1, CNOT7, IQSEC2, TAGLN2, SESTD1, RBM25, COPS9, MAP2K6, ZKSCAN1, MIR3124, C5orf22, SMARCAD1, AP1S3, H6PD, URM1, DNAJB4, UBA2, SLC71A3P, FTO, TMEM38A, STK16, AK1,
KIAA1191, GNPDA2, KLHL17, PBK, ST6GALNAC3, SYTL2, UCK1, NME6, KIAA0319L, AAMDC, RHOD, ZNF724, FLOT2, ITGA11, DNMBP, BDKRB2, UNC45A, RHCG, SLC4A2, GSTCD, TMEM8B, FBXO44, CFAP53, MAP2, C3orf62,
SDR42E1, NPAS2, FGF9, NDUFA9, CHST3, LRRFIP2, NDUFS6, ELOF1, TNFSF9, AGBL2, FAN1, MYO6, BEX4, MVP, TBC1D20, CCDC66, SMARCD3, ZBTB26, BMP8A, ABCC6, STX18, MDH1, GCDH, CPNE2, PPFIA1,
VAX2, NDUFV1, ACP2, MYL12B, NACC2, SMG6, INO80B, MIR4707, LINC00111, MICOS10-NBL1, VAMP3, PPFIBP1, RAD51C, LDLRAD3, SLC19A2, CLIP2, PSMA6, CHPF, UBFD1, PRMT5, TAF1B, ZNF416, USP45, TAF2, ATF7IP2,
MCPH1, MRM2, LOC284385, THAP6, TMX3, SYNJ1, CDIP1, AK7, VEZT, HACD4, NUSAP1, APOLD1, EXOSC5, NADSYN1, FBXL13, VPS37D, ADCK2, WDPCP, EPHX2, FAM3C, MIR3615, MYO10, LOC100506866, RTL6, TRIP4,
LOC728407, ZNF426, METTL14, NDUFAF2, SPRYD3, CPEB2, RPL23AP82, FLYWCH1, CDH23, EXOSC9, LOC646851, CST3, PPWD1, DUS4L, ADIPOR2, LOC100499484, RUVBL1, SLC11A2, STAM, INTS12, LOC100131060, ICOSLG, SYNRG, SUOX, SLC3A2,
KIF3A, IL11RA, SIGMAR1, BTN2A1, ACVR1B, ZNF449, SENP5, PLK2, KDM1A, MTRF1, TVP23B, ZBTB49, ALDOC, RRN3, HTR7P1, GAS2L1, RTCA, KPNA6, XRCC2, BTD, GMPS, NDRG3, KRCC1, ATG4D, ZSWIM1,
GTF2F2, LOC389705, HSF1, TENT5B, CDKAL1, AP1M1, TBC1D13, DCPH1, OSMR, TIFA, VPS13D, LINC01530, APPL1, GTPBP6, IGHMBP2, ANKRD44, CCDC174, AGPS, HNF1A, BTBD2, OGFRL1, ZNF510, TET2, ANAPC11, LRRFIP1,
SMAGP, ADPRM, ADGRA2, RIDA, HIGD2B, VCY1B, TBXAS1, VPS4A, EFHD1, NUDT9, LNPK, LOC100131564, ID4, PIGX, GLE1, PGK1, C17orf100, KCNG1, ATRIP, MRPS14, BCL2L2-PABPN1, SLX4, S100A16, GCC1, LIN7C,
FAM110B, SEC31A, TMEM243, SPHK2, ZNF284, PPP2R5C, UNC13B, SMAD6, CALM1, CENPC, DCTN5, AFTPH, AVL9, LOC100289178, HAT1, GNL3, FBH1, SPATA7, AK2, NSUN4, INHBB, MCM7, PAIP2, ARL5B, RBX1,
MCCC2, EPN1, TECPR2, IDH2, URB2, MYRF, HSP90B1, ZNF566, MRM3, CLTA, RNF40, EMC3, TTF2, JRK, AMIGO1, SNORD35A, SIAH1, ACAA1, SEC11C, KRR1, FABP5P3, ZNF839, ZC3HC1, PID1, AMACR,
UBXN2A, DIPK1B, INPP1, TCEANC2, TGDS, BIRC3, PPP2R2A, EMC2, GPR19, PIGQ, LOC401397, ANP32AP1, RTN4R, APRT, PARG, CHLSN, IL4I1, RRAGC, CNPPD1, PEX14, ASCC3, WDR1, RAB13, EIF3I, EFHC1,
MGST2, DYNLT3, CHN1, CEP78, CDK5R2, NDFIP1, ZNF213, MAVS, TRPT1, TOX2, RPSA, NSUN6, TSR2, RBM34, LATS2, COMMD4, SUPT5H, MIR632, C1D, CNN3, AACS, GSK3A, PACSIN3, INKA1, FLVCR1,
TSPYL5, KAZALD1, MZT2B, ETHE1, HELZ2, TTPA, PVT1, FARP1, GORAB, DHRS1, FOXF2, IGF2R, PKMYT1, RAP2A, PHRF1, SMC5, MFHAS1, HDLBP, ARL2, TNFAIP8, FBXW11, DNM1P46, SF3A3, CHD9, MARCKS,
ANKS1A, SUDS3, WASHC4, LOC100130855, TTPAL, MTARC2, TNFRSF10A, ACOX3, MIR3928, DISP1, FOXL2, TAF11, SNHG8, PPM1H, RNF220, ZNF546, APOBEC3C, EIF4H, EEF1A1, KCNK15, TUBA1C, PI4K2B, CD81, FBXO3, PCDH1,
TMUB2, DGCR8, GON4L, RPS27, NCSTN, GYG2P1, CCDC137, NRG2, ZNF620, ITPRIPL2, LOC92249, FBXO4, COA1, ADAT2, LRP1, RPF2, IPO13, JRKL, XPNPEP1, DECR2, FBXO31, NDOR1, RNASET2, TSPYL2, TADA2B,
TMEM132A, MTAP, AK5, ASB3, CNKSR3, EIF4G2, SLFN5, CHAMP1, KBTBD3, VN1R4, ZNHIT6, RABL2B, TMEM135, KLHL2, SHARPIN, ZNF22-AS1, ATP5F1C, TUT7, EVPL, ARHGAP18, PRELID2, YTHDF3, OGFOD1, SYDE1, ZDHHC20,
COMMD3-BMI1, PGGT1B, LRRC8A, DAPK1, TMEM161B, GEMIN5, MON2, LRCH1, NETO2, PGM2, ZNF112, TARS1, FOXRED2, HSD11B2, ZNF182, KIF2A, CASP8, FAM27B, ERGIC1, BUB1, PGBD1, TIMM10B, ZNF221, RAD18, TRAPPC6A,
LPCAT3, FYCO1, HAUS4, MAGED1, AKAP10, SF3B5, NOM1, DSE, GCHFR, LEPROTL1, IFNA22P, TBC1D15, SKIC8, DNTTIP1, PET100, THOP1, MAGEA6, PRKDC, CALU, TMEM203, NDUFA5, CXorf38, TBCE, PDS5B, PLEC,
IP6K2, LARS1, OTUD6B, LOC100302640, USP32, HARS2, APOBEC3F, JPX, LHX2, INO80B-WBP1, SLC25A19, CCNE1, ESPN, GLUD1, U2SURP, RUSF1, YY1, GLOD4, HACD1, GALE, MIX23, TRAM1L1, BAG3, HEATR1, KLHL18,
PMM2, FBLN5, CPEB4, TTC8, DCK, ZNF765, BOLA3-DT, STARD4, PPP1R8, GDPD1, THAP10, WHAMMP3, SRSF9, LOC284023, KIF16B, SYCE2, H2AC11, FHIT, RNPC3, SPNS1, RNF32, ENTPD6, GPKOW, RNASE4, DPY30,
EPHB3, GEMIN8, MGC72080, RLN2, IGSF3, ZC4H2, ZNF789, FBXL6, MAST2, KIF7, ZIC5, FCHSD1, ANKRD55, KDELR3, ZBTB43, RNF19A, ALDH1B1, CLMB, LLPH, MRPL12, RNF5P1, MRPL33, MAST3, AKR7A2, ZNF85,
CTDSPL2, ADHFE1, MFSD12, MESD, GINM1, KLHL42, DDB1, MBD5, DEF8, GNPTG, ZNF526, WDR33, LOC100507127, ZNF664, ZNF664-FAM101A, TP53INP2, FRMD6-AS1, MRPL55, LOC100506033, ASPHD2, INTS5, NPLOC4, CENPV, ARL5A, DNAJC18, MYO9B,
CNEP1R1, LOC155060, ZNF8, NSL1, TRAF4, ZNF230, CENPO, CLK2, MST1, CENPW, RBBP6, MXD4, FAM50B, SELENOW, NSUN3, CDV3, LRRC75B, MRPL21, ZNF180, FOSB, PLEKHA8P1, DSEL, MRPL34, SETDB1, WIPF2,
ZNF23, POM121, C3orf80, MRPL10, ZNF350, LRP5, ATN1, C1orf74, KLHL23, NICN1, TMSB15B, ATR, ARFRP1, PSMB6, DFFB, ZFAND6, AGO1, PDGFB, NOTCH3, WDFY2, RPE, VAMP2, ATG14, TSPYL4, MIMS1,
MNX1-AS1, GNAI3, PTPRU, LRRC20, ARPC3, ALAD, MTRF1L, THSD1P1, TASP1, CKLF-CMTM1, DENND5A, IDE, CHCHD10, SLAIN2, RBPMS2, CDK2, ZNF598, FLJ90757, COASY, ABCC1, MALT1, NPC1, THOC1, GLUD2, OTULIN,
GLRX3, IDH3G, RPUSD2, XKR8, GIGYF2, POU4F1, OSTM1, CTSD, MSRB1, BRD3OS, CREB1, PRPF38A, GFPT1, LOC647323, MINDY2, NABP1, RERE, TRIM32, IFFO1, ZNF155, KIAA0825, AMZ2, ZNF304, CEP350, H2BP1,
DZIP3, RNF32-DT, GARRE1, ANO6, RPPH1, ATP5F1E, NOMO2, RHOT2, STOM, HSD17B10, ZNF805, ASAP2, MRPL24, ARMC3, STT3A, MRTFB, PRCP, TAF5, ERLEC1, TMEM147, KHSRP, LOC100507250, GPATCH2L, DCTN6, JMJD7,
EMC8, SSH2, CDKN3, GSTZ1, ANXA8L1, PEMT, CREB3L4, PFDN1, HELQ, INPP5A, TENT5A, ERCC5, EIF4A3, ZNF14, COA6, LOC731275, LYN, COX11, COQ10B, MSH2, GABARAPL1, NDUFA12, RBM47, NUBP2, DNAJC4,
CABLES1, TMEM42, TSPYL1, CD46, NIT1, GPCPD1, AIG1, FRMD5, IL6ST, PTDSS2, PREX1, MEA1, SMARCD1, MAGOHB, ALKBH2, PRIM1, TMEM65, FRK, KCNH1, MAD2L1, PLOD1, ZNF296, XRRA1, C1orf174, TOMM7,
PPP4R3B, GTPBP4, EIF4EBP2, TIPE1, LIMA1, PYGB, WASHC5, RAB28, DSP, ZSCAN16, MIR4709, ACSL1, TMEM38B, ARMCX3, CKLF, RPL34, ZNRF2, GPS1, PEDS1, PRDM4, OSBPL8, RASSF5, CNTNAP3, DHDDS, SNRNP27,
ZNF432, DOCK7, TRIAP1, CGN, KHDRBS3, ARHGEF28, ADRM1, TBK1, UBXN1, ZWINT, TPST1, RFX1, POFUT3, FAM168B, DEPDC5, TMPO, BBS1, TRMT61A, NHLRC1, SKP1, NUDT16L1, CPSF4, SPRY1, CEBPA, SPA17,
IDH3A, UBTD1, MAPT, PIAS2, LOC100505894, HOXC6, MYL12A, BUD13, DCAF10, AGO3, CCDC43, SPPL2B, LOC145216, GTF2H2C_2, REXO1, PGAM5, GGT7, LOC100287704, CES2, LOC340037, VTA1, SPAST, ZNF143, SLC52A2, TMEM35B,
C1orf35, DNAJB9, MARCHF5, RAB4A, CHMP6, COL18A1, CEP85, RPS29, MRPS17, ATAD3B, TNRC6A, SC5D, CHMP4C, PACRGL, PGPEP1, COL5A1, NPTX1, MTDH, RWDD3, INTS4, NFS1, PRKRIP1, AIDA, ACVR2B, ARFGEF2,
MTERF2, ZNF761, PRDM9, TERF2IP, DUSP18, SNX8, TET1, TBX20, ADAM19, ZNF551, TYW2, MIR3619, CNNM4, NHERF1, MEMO1, SPANXB1, ATL3, ELP3, METRNL, XPO6, ATP6AP1, TMEM134, HAUS2, DSCC1, CLPX,
ZNF707, ANKS6, HERC5, HNRNPUL1, METAP1D, CAT, IFT22, THBD, DDX19B, GLDC, BLTP3A, MIR4453HG, DTNB, SIK1, PLAGL2, SNX7, ZNF233, PLLP, MARCHF8, PPP1R3C, CD151, THEMIS2, RFXAP, CUL1, MAP3K3,
LOC100288846, TFIP11, TMEM63B, LOC730101, TMEM234, GEMIN2, NR4A3, HPDL, TBC1D7, TMEM106B, BAZ1B, RASL11B, CACYBP, ADAM22, CCDC71, LOC391322, VEZF1, ST6GALNAC6, MIR21, STMP1, HIP1R, PRORP, TACO1, NELFCD, CIAO1,
VSIG10, SETD6, SLC30A4, CYP4F3, DDB2, FLAD1, COQ9, ARHGAP27, TMEM131, PAG1, NSUN5, ELK1, CHCHD1, DDX19A, CWC15, FBL, STRBP, KRTAP10-1, CYB561D2, GINS1, FKBP1B, C22orf23, C18orf32, POLR3D, SELENOT,
ATP1A1-AS1, MIR212, RAD21L1, DPH6, LINC01547, SMNDC1, PLEKHH2, PIP4K2C, RIT1, CLTB, RBBP8, ERLIN1, ANKRD13C, FAM53B, OSGEP, C2CD2L, METTL18, SMCO4, MIR3188, RAD23A, TOPBP1, CHKB, ATP6V1H, MAP1S, FAM171B,
INPP5J, SNHG7, CITED4, IGBP1, KIF3B, CCDC181, AIFM1, ATP5F1EP2, EOMES, EHHADH, PRKAA1, SMPDL3B, CPNE8, GTF2H2C, ANAPC13, MTERF4, SNRK, AP3B1, LRRC57, N4BP2L2, IFT52, C8orf44-SGK3, MKRN2, MIR4470, LSM7,
MYLIP, CRY1, ZNF815P, HILPDA, ADARB1, SNX19, KLF7, CIAO2B, TBX2, STK26, YKT6, JCAD, SPSB3, RCOR1, SRPRA, MTSS2, ZC2HC1A, KRT80, LASP1, STK4, MCU, MTNR1A, HYI, MRPS21, TMEM106A,
NUDT4, TRAPPC3, COX4I1, GON7, MRPL49, ITPR1, P2RY2, NOP56, EIF2S3, RAB21, FAM27C, ELAC2, SMYD4, UBE2T, NOTCH2, NANS, RSPH14, MRPL36, RAD51B, TSLIG3B, RXRA, OCRL, CTR9, MBIP, TM9SF2,
PCYOX1, BRCA2, ABCC3, NOSIP, DNAJB14, GET4, TKFC, ACO2, CYP4F12, OST4, NIPBL, TWF2, HRH2, CFAP20DC, INAVA, ATP7A, CAPN2, PHLDA3, GALT, APBB3, SCML1, APOOL, KMT2A, FNTA, NDUFB4,
RPAP2, CRACR2A, CCZ1, CAMKMT, ATP5F1B, FRS3, SMAP2, RBMX2, RCE1, BOK-AS1, BIVM, TYRO3, NPHP3-AS1, KRT8, LOC282997, GAN, DISC1, NEURL1B, MAPK1, GPN3, ARFGEF1, VPS50, PDSS2, EIF2S2, HDIP1,
PURPL, ORAI3, DBI, TRIM46, ODF2, LOC100506428, MYBBP1A, PRPF39, SLC7A6OS, IFNAR1, MRM1, TCF7, ALAS1, TOMM20L, BTBD7, PRP4K, PTTG1, MEAF6, TMEM94, SUSD1, TOMM70, ZNF517, MIR564, THOC5, ACOX1,
TAMALIN, MPP3, RABGEF1, RPAP1, MYL6B, RARS1, OSBPL3, TRAPPC5, TIMM44, OSBPL2, SLC39A14, POLR2K, MAD1L1, CCNJL, POLR1E, COX7B, HSD17B11, CCDC170, GOSR1, POFUT1, LDAF1, KYAT1, COX6B1, CSNK1A1P1, QTGAL,
SOCS1, SPHK1, C5orf63, BCKDHB, TFCP2L1, FAM117A, FRA10AC1, ERCC1, CSNK1A1, SLC68A1, TCEANC, HAUS5, GLCCI1, SMAD1, ZNF280A, ALKBH1, PTPDC1, TMED7-TICAM2, NEIL2, CEBPG, ARHGEF40, GMEB1, CFAP68, RIMKLA, MIR1911,
AREG, C2CD2, DPYSL3, SAMD5, TMEM177, ZNF585A, ECI1, STXBP1, ACER2, RFC1, MYCBP2, RPS3A, HOXD8, LIMCH1, CHEK2P2, GOLGB1, CDIN1, ZNF45, PABIR1, SKA1, FAM221A, NDUFB8, AP3M2, GOPC, BIRC5,
SPTLC2, CRBN, FAM111B, RBM38, KIRREL1, MN1, COL7A1, GMPPB, PGAP2, SNRPE, RCHY1, EREG, ITPR2, MBTPS1, VWA8, DNTTIP2, NUFIP2, SCAI, PCDHGA2, PGS1, TPT1, ZBTB40, ZC3H8, DPH3, C21orf91,
PIM3, EIF3M, TMEM231, USP30, TMEM41A, POLR2J3, ZBTB7A, NEURL2, ANKRD10, MCOLN1, CAMK2G, NXF1, ELOC, BCAS2, INIP, PSMC6, RNASEL, SUMO1P1, SAP30, DRG1, SYNGR2, GTPBP2, FHOD3, ATE1, TSPAN12,
IREB2, RCC2, LUC7L3, AKIRIN1, PSMA3, KIF4A, YIPF5, HR, PARN, PARPBP, GPT2, CHMP2B, ZNF594, SNX10, SHKBP1, MMS22L, NPPC, SLC30A9, ATP6V0A1, ARL8A, ADNP2, FBXL9P, ZDHHC1, UFL1, LOC254128,
AP3M1, GPR137B, GMCL2, NUF2, SDHC, LTO1, NDUFS7, KLHL24, GALNT4, CACNB1, KAT8, SF3B2, METAP2, FZD2, TRIM25, BPHL, CRTC1, ADCK5, RICTOR, ZBTB17, HES1, MOCOS, TRAF1, FRS2, ZNF684,
NECAB3, PLEKHO1, TBCCD1, AKAP9, SHMT1, SPATA4, TPTE2P1, GNG10, MPHOSPH6, ACOT7, ATP5IF1, B3GNT5, ZFAND5, MKLN1, R3HDM4, PGBD2, LOC100507589, BBS10, PRSS23, ACBD7, THSD7A, RNGTT, EIF1AD, PSMG3, COA4,
ZFYVE28, SPATA6, THAP5, CMC1, POLR3K, TNFRSF11A, ANKRD33B, LOC100128164, DEPDC7, DLGAP1-AS1, MAPKAPK2, LINC00526, ELP4, SCAND3, PTPN13, RTL8C, LOC100287177, KCNG3, MST1R, MCMBP, COA3, CCDC62, SMAD5, TERT, SLC49A4,
GABRE, TPRKB, LOC145783, FLVCR2, PLCG2, STK39, INA, MIR503, RPS16, MARCHF6, SPDYA, PPP1R7, TRPM7, NCOR1, BCRP2, NDUFAB1, ENO3, JAK1, ZNF225, XXYLT1, PDXP, F3, ST6GAL1, SAMM50, GALNT12,
ALG8, RAB27A, UBE2Q2P1, ADH5, MRAP2, RC3H2, PITHD1, ZBTB20-AS1, LURAP1L, GOLPH3L, BCAT2, LOC257396, MACROD2, RB1CC1, ORMDL3, FBLIM1, KNL1, SYNJ2, SUSD2, RAB24, SLC25A10, COL4A3, LINC00482, SPTAN1, PRMT7,
RPL28, ZRSR2, TGFBR1, UBA3, TAF7, MOK, E4F1, NRF1, CDADC1, RNF212, EXOC2, GLI1, SLC25A23, LGALS3, INSL4, LRRC8E, VAPA, DCUN1D5, LOC100131208, NLRP2, ZNF689, CKAP4, SPATA2L, TGFA, SF3B4,
TMEM183BP, KRABD3, RAPGEF6, EIF3H, SAMD4B, MIR2277, LOC100288842, CWC27, SLC19A1, MYBPC1, LOC100130581, ST3GAL4, EML4, MFN1, PGAP3, TCEAL8, BRAP, FGFBP3, LOC153684, IFT70A, STEAP3, MRPL1, LAMP1, RAB11A, MKI67,
SCAND2P, ALKBH7, ADA, TP53TG1, FDFT1, CD38, DDX39B, TRIP10, DPYSL4, ZNF35, SH2B3, ALCAM, SLC44A1, SLTM, SMIM8, ZNF175, RNF181, P4HA2, WDR5, PINX1, COL4A4, PSMG3-AS1, KLHDC2, BIK, LOC253039,
SYAP1, LOC645513, GNAI2, WDR59, PPP1R26, MRPL13, DOP1A, SGCB, CPSF6, FRMD3, C9orf78, MBNL2, PPP2R1B, LLGL2, CHRNA5, EIF5A, DHX34, MAGEH1, DTX3, LOC439949, ARMC1, C2CD4B, SPATA17, RPL39L, CHIC2,
ATP23, MTHFD1, LOC100288069, SAE1, MED1, RLF, CABCOCO1, SCARB1, VPS39, STK11, NBR1, SNURF, EMC4, MET, BCL2L13, SCO1, STOX2, IGFBP2, PIGG, MTMR1, FLJ36777, KCTD5, ATXN7, POLR2L, CBX7,
BEX2, RHOT1, CEP192, NOC3L, AKAP17A, USP8, GNPAT, MARF1, TTLL13, HDAC4, STX16, LOC374443, PDE3B, NUP133, OSTF1, DYNC2I2, PCSK1N, NTN4, CAGE1, CLCN5

Set: POLR2A A549 hg19
